Curated Gene Ontology annotations of one organism
Evidence codes: ISS sequence or structural similarity

cytoplasm (cellular component, GO:0005737)
- CSP (Circumsporozoite protein): located in, ISS

plasma membrane (cellular component, GO:0005886)
- CSP: located in, ISS

Organism: Plasmodium cynomolgi strain Gombak
